protein xylosyltransferase activity
Rattus norvegicus, Gene Ontology annotations

Catalysis of the transfer of a beta-D-xylosyl residue from UDP-D-xylose to the serine hydroxyl group of an acceptor protein substrate.

Identifier: GO:0030158
Synonyms: peptide O-xylosyltransferase activity
Parent terms: is a UDP-xylosyltransferase activity; is a catalytic activity, acting on a protein
Aspect: molecular function
Evidence codes: IBA biological aspect of ancestor; IEA electronic annotation; ISO sequence orthology; ISS sequence or structural similarity

Genes annotated directly (2):
- Xylt2 (xylosyltransferase 2): enables, IEA; ISS; IBA; ISO
- Xylt1 (xylosyltransferase 1): enables, IEA; ISS; IBA; ISO
